L-histidine transmembrane transporter activity
Sus scrofa, Gene Ontology annotations

Enables the transfer of L-histidine from one side of a membrane to the other. L-histidine is 2-amino-3-(1H-imidazol-4-yl)propanoic acid.

Identifier: GO:0005290
Parent terms: is a aromatic amino acid transmembrane transporter activity; is a basic amino acid transmembrane transporter activity; is a L-amino acid transmembrane transporter activity; is a azole transmembrane transporter activity
Aspect: molecular function
Evidence codes: IBA biological aspect of ancestor; IEA electronic annotation

Genes annotated directly (4):
- SLC15A4 (solute carrier family 15 member 4): enables, IBA; IEA
- SLC38A3 (solute carrier family 38 member 3): enables, IBA
- SLC38A5 (solute carrier family 38 member 5): enables, IEA
- SLC66A1 (solute carrier family 66 member 1): enables, IBA; IEA
